TFEB (transcription factor EB)
Homo sapiens, TransmiR v3, literature

Activated microRNAs (2):
- hsa-mir-16: human endothelial cells, ChIP, ChIP-seq, Luciferase reporter assay; PMID 30591554
- hsa-mir-15a: human endothelial cells, ChIP, ChIP-seq, Luciferase reporter assay; PMID 30591554
